Phenotype: utilization of carbon source: absent (glycerol)
Species: Candida albicans SC5314
Database: Candida Genome Database phenotype annotations
Parent terms: is a utilization of carbon source: absent

Genes whose perturbation gives this phenotype (2):
- ICL1 (isocitrate lyase 1): null, homozygous diploid, classical genetics PMID:34202465; null, homozygous diploid, classical genetics PMID:17158734
- MCU1 (Mcu1p): null, homozygous diploid, classical genetics, YNB medium at 37 deg PMID:25626172
